# Progenitor cell, Pancreatic islet

Organism: Mus musculus
Source: CellMarker 2.0
Tissue: Pancreatic islet
Condition: normal

Marker genes (2):
- Neurog3 (neurogenin 3): review (PMID 33989778)
- Sox9 (SRY (sex determining region Y)-box 9): review (PMID 33989778)

Cell Ontology: CL:0011026
Papers: Dysregulation of the Pdx1/Ovol2/Zeb5 axis in dedifferentiated β-cells triggers the induction of genes associated with epithelial–mesenchymal transition in diabetes. Molecular metabolism 2021 (PMID 33989778)
